thin WBPhenotype:0000164
Caenorhabditis elegans, WormEnrichr library Phenotypes WormBase 2018

Set type: genes associated with a phenotype

Genes (364):
21ur-14100, 21ur-2262, 21ur-4260, 21ur-4646, 21ur-5158, 21ur-7268, 21ur-8078, acc-4, acd-2, acd-5, acr-15, acr-18, acr-9, acs-1, act-2, acy-2, adt-2, arch-1, arx-4, asb-2, asic-1, asp-9, atp-1, atp-5, baf-1,
bas-1, basl-1, C06E4.6, C06G1.1, C15A11.2, C34C12.8, C38D9.2, C47E8.4, cacn-1, cat-2, cat-4, cbp-2, cbp-3, cdc-5L, cdt-1, ceh-86, ceh-91, cha-1, cir-1, clec-119, clec-171, clec-41, clk-2, clpf-1, cls-1,
clsp-1, cogc-5, col-35, cox-15, cox-6C, cpsf-1, csp-2, csq-1, cyc-1, cyl-1, cytb-5.2, dbr-1, delm-1, delm-2, dhs-16, dnsn-1, dop-1, dss-1, E04F6.4, eas-1, eat-1, eat-16, eat-6, eef-2, eftu-2,
egas-2, egg-5, egg-6, egl-11, egl-17, egl-19, egl-27, egl-30, egl-43, egl-8, eif-4A3, elo-2, elo-3, elt-2, epc-1, F13C5.2, F21D5.4, F21D5.5, F21D5.6, F23H11.5, F25H2.4, F25H5.10, F37C12.14, F45G2.8, F52C6.3,
F54E4.4, F56F11.4, F59G1.10, F59G1.12, F59G1.13, F59G1.4, fah-1, fat-6, flp-10, flp-11, flp-19, flp-9, flr-1, frh-1, gfi-2, gld-1, goa-1, guk-1, hcf-1, his-3, his-32, his-37, his-45, his-48, his-62,
his-65, his-66, his-67, his-7, his-72, hmg-4, hsp-90, iars-2, ifb-1, ins-15, ins-16, ins-18, ins-2, ins-25, ins-28, ins-3, ins-31, ins-35, ins-4, ints-2, ints-5, inx-16, itr-1, jnk-1, jun-1,
K07E1.1, K09E4.1, K12H4.5, kin-19, let-504, let-522, let-70, let-754, let-765, let-767, let-858, lev-1, lig-4, lin-16, lin-23, lin-4, lin-43, lin-5, lon-2, lpd-2, lpin-1, lsy-2, M01A10.7, mcm-4, mec-7,
mep-1, mlst-8, mpk-1, mrpl-32, mrpl-54, mrpl-55, mrps-18B, mrps-18C, mrps-33, mrps-6, ncbp-1, ndub-3, ndub-7, nduf-7, nhr-80, nlp-1, nlp-12, nlp-15, nlp-18, nlp-20, nlp-3, nlp-8, npr-1, npr-11, npr-2,
npr-20, npr-3, npr-34, npr-4, npr-5, npr-8, npr-9, nud-1, nuo-6, ocrl-1, octr-1, odr-3, osm-9, pap-1, par-6, pars-2, pas-1, pas-3, pbs-6, pcca-1, pigt-1, pigv-1, plrg-1, pri-1, prp-38,
prp-6, prp-9, pry-1, R04F11.2, R53.4, rab-3, rbm-22, rfth-1, rheb-1, rhgf-3, rict-1, ril-2, rle-1, rnr-1, rpb-12, rpb-8, rpl-23A.1, rps-12, rps-4, rsbp-1, rsl-24D1, rsr-2, sams-2, sams-3, sams-5,
sbp-1, sca-1, sem-4, ser-3, sftb-2, sig-7, skr-1, slc-25A42, sluh-7, sma-2, sma-3, sna-2, snf-1, sng-1, snrp-200, spg-7, spt-5, sre-56, srp-8, stt-3, stu-2, swsn-1, syf-1, syf-3, syg-1,
syx-5, T01H3.2, T10A3.2, T10A3.5, T14B1.1, T28D6.5, T28D6.6, taf-1, taf-9, tag-267, tbh-1, teg-4, tln-1, tom-1, trd-1, trh-1, tufm-2, twk-18, tyra-2, tyra-3, uaf-1, ubc-12, unc-1, unc-10, unc-101,
unc-103, unc-104, unc-105, unc-11, unc-112, unc-115, unc-116, unc-118, unc-120, unc-122, unc-14, unc-15, unc-17, unc-18, unc-2, unc-22, unc-26, unc-30, unc-32, unc-34, unc-36, unc-37, unc-38, unc-4, unc-40,
unc-42, unc-43, unc-44, unc-52, unc-54, unc-55, unc-57, unc-59, unc-60, unc-61, unc-68, unc-69, unc-7, unc-75, unc-76, unc-77, unc-8, unc-86, unc-89, unc-9, unc-98, use-1, vha-11, vha-5, vps-28,
W04B5.5, W05F2.3, Y111B2A.1, Y47G6A.14, Y47G6A.15, Y67A10A.3, Y69H2.3, Y82E9BR.10, Y87G2A.1, Y95D11A.1, Y95D11A.3, yju-2, ZK686.3, zyg-9
